# Scamp1

Organism: Mus musculus
Source: miEAA, miRTarBase mature

microRNAs (11):
- mmu-miR-9-5p
- mmu-miR-495-3p
- mmu-miR-3966
- mmu-miR-377-3p
- mmu-miR-1192
- mmu-miR-425-5p
- mmu-miR-181a-5p
- mmu-miR-342-3p
- mmu-miR-324-3p
- mmu-miR-22-3p
- mmu-miR-216b-5p
